lysine-tRNA ligase activity
Rattus norvegicus, Gene Ontology annotations

Catalysis of the reaction: ATP + L-lysine + tRNA(Lys) = AMP + diphosphate + L-lysyl-tRNA(Lys).

Identifier: GO:0004824
Synonyms: lysyl-tRNA synthetase activity
Parent terms: is a aminoacyl-tRNA ligase activity
Aspect: molecular function
Evidence codes: IBA biological aspect of ancestor; IDA direct assay; IEA electronic annotation; ISO sequence orthology

Genes annotated directly (1):
- Kars1 (lysyl-tRNA synthetase 1): enables, IDA PMID:6315704; IDA PMID:7082655; IDA PMID:7372681; IEA; 2 more
